# KLF2

Organism: Homo sapiens
Source: miEAA, TransmiR Transcription factors precursor

microRNAs (5):
hsa-mir-126, hsa-mir-23b, hsa-mir-145, hsa-mir-143, hsa-mir-150
